# regulation of centrosome cycle

Organism: Mus musculus
Source: Gene Ontology annotations
Aspect: biological process
Evidence codes: IBA biological aspect of ancestor; IEA electronic annotation; IMP mutant phenotype; ISO sequence orthology; ISS sequence or structural similarity; NAS non-traceable author statement

Any process that modulates the frequency, rate or extent of the centrosome cycle, the processes of centrosome duplication and separation.

Genes annotated directly (11):
- Atf5 (activating transcription factor 5): involved in, ISS; ISO
- Ccnl1 (cyclin L1): involved in, NAS PMID:24436071
- Ccnl2 (cyclin L2): involved in, NAS PMID:24436071
- Cdk11b (cyclin dependent kinase 11B): involved in, NAS PMID:24436071
- Cep192 (centrosomal protein 192): acts upstream of or within, ISO PMID:18207742
- Dync1li1 (dynein cytoplasmic 1 light intermediate chain 1): involved in, ISO
- Mapk8 (mitogen-activated protein kinase 8): involved in, ISO
- Mark4 (MAP/microtubule affinity regulating kinase 4): involved in, IEA; ISO
- Mcph1 (microcephaly, primary autosomal recessive 1): acts upstream of or within, IMP (regulates centrosome cycle) PMID:21947081
- Saxo6 (stabilizer of axonemal microtubules 6): involved in, IBA
- Wdr62 (WD repeat domain 62): involved in, IBA; ISO

Complexes and other annotated entities (2):
- Cyclin L1-CDK11B(p58) complex: involved in, NAS PMID:24436071
- Cyclin L2-CDK11B(p58) complex: involved in, NAS PMID:24436071

Further genes annotated to more specific terms (48):
Chordc1 Cenatac Nup62 Sirt1 Rock2 Nubp1 Cep295nl Ccdc15 Chmp2b Nat10 Cpap Poc1a Sass6 Kat2b Vps4b Azin1 Tmem67 Npm1 Cep76 Plk2 Pkhd1 Trim37 Kifc1 Chmp1b Ppp1r35
Kat2a Cep120 Fbxw5 Chmp5 Cdk5rap2 Chmp4c Gen1 D7Ertd443e Spice1 Xpo1 Alms1 Stil Pdcd6ip Cep131 Plk4 Chmp1a Ccnf Rbm14 Chmp2a Cep295 Poc1b Chmp3 Xrcc3

Identifier: GO:0046605
Parent terms: is a regulation of cell cycle process; is a regulation of microtubule-based process; is a regulation of cellular component organization
Regulates: regulates centrosome cycle
Child terms with annotated genes: regulation of centrosome duplication (50); negative regulation of centrosome cycle (12)
